Compound: SUVOREXANT
Species: Homo sapiens
Database: Probes & Drugs

Targets (5):
- HCRTR2 (hypocretin receptor 2): antagonist; drug target
- NR1I2 (nuclear receptor subfamily 1 group I member 2): biochemical pActivity 5.36
- KCNH2 (potassium voltage-gated channel subfamily H member 2): biochemical pActivity 4.66
- ADRA2B (adrenoceptor alpha 2B): biochemical pActivity 4.58
- HCRTR1 (hypocretin receptor 1): antagonist; biochemical pActivity 8.95; cellular pActivity 8.86
